# pattern recognition receptor signaling pathway

Organism: Danio rerio
Source: ZFIN single-gene phenotypes, by affected structure or process
Aspect: biological process

The series of molecular signals initiated by a ligand binding to a pattern recognition receptor (PRR), and ending with the regulation of a downstream cellular process, e.g. transcription. PRRs bind pathogen-associated molecular pattern (PAMPs), structures conserved among microbial species, or damage-associated molecular pattern (DAMPs), endogenous molecules released from damaged cells.

Genes whose perturbation gives this phenotype (1):
- myd88 (MYD88 innate immune signal transduction adaptor): (decreased process quality) myd88<hu3568/hu3568> (AB) ZDB-PUB-130402-15

Further genes annotated to more specific terms (3):
- rhs
- ddx41 (DEAD-box helicase 41)
- myo5b (myosin VB)

Identifier: GO:0002221
Synonyms: pathogen receptor signaling pathway; pathogen receptor signalling pathway; PRR signaling pathway
Parent terms: is a innate immune response-activating signaling pathway
Child terms with annotated genes: cytoplasmic pattern recognition receptor signaling pathway (3)
